Organism: Mus musculus
Source: Alliance of Genome Resources curated wild-type expression
Aspect: anatomical structure

Genes expressed here (2):
- Klf4 (Kruppel-like transcription factor 4 (gut)): (TS28, immunohistochemistry) PMID:28856432
- Hand2 (heart and neural crest derivatives expressed 2): (TS24, RNA in situ) PMID:19932774

Further genes annotated to more specific terms (196):
2310057M21Rik, A530013C23Rik, Acp5, Adam12, Alox5, Alox5ap, Alpl, Ank, Aoc1l3, Apba2, Arsb, Arsi, Atf5, Axin2, Bglap, Bglap2, Brpf3, C1qtnf7, Cadps2, Caly, Capn6, Ccl3, Ccn2, Cd200, Cd248,
Cd36, Cebpz, Cenps, Chrdl1, Cit, Clca3a1, Clmb, Col10a1, Col11a1, Col11a2, Col1a1, Col1a2, Col27a1, Col2a1, Col9a1, Cpxm1, Creld2, Cryab, Crygd, Cthrc1, Ctnnb1, Dad1, Dcbld1, Deaf1, E130006D01Rik,
E330013P04Rik, Elavl1, Emp3, Epha2, Esr1, Esrra, Fam167a, Fancc, Fgfr1, Fgfr3, Fkbp9, Flna, Flnb, Fmod, Fzr1, Gli1, Gns, Gpc1, Gprin1, Gucy1a1, Gxylt2, H4c3, Hdac4, Hivep1, Hottip,
Hoxa11, Hoxd11, Hsp90aa1, Hsp90ab1, Hspa8, Hspb1, Ibsp, Id1, Id2, Id3, Id4, Ifi205, Ifitm5, Ihh, Il17b, Ing4, Inhba, Ism1, Kazald1, Kdelr2, Kif5a, Klk7, Krt27, Lars1, Lepr,
Maf, Mapk8ip2, Matn1, Matn2, Matn3, Mdfi, Metrnl, Mettl22, Mgp, Mia, Mir381, Mir455, Mmp13, Mmp8, Mmp9, Msmp, Nans, Nedd4, Notch1, Nr4a3, P3h1, Pcdhb10, Pcna, Peli2, Phospho1,
Pkdcc, Plcd1, Plcg2, Plekhb1, Pop4, Ppfibp2, Prg4, Prickle1, Ptch1, Ptgs2, Pth1r, Pthlh, Ptprv, Rab11fip4, Ramp1, Rap1gap, Reg4, Retnlg, Rflna, Riox1, Rspry1, Runx2, Scube2, Serpinh1, Slc36a2,
Slc39a14, Smad1, Smad5, Smad9, Sost, Sox5, Sox6, Sox9, Sp7, Sparc, Spmip6, Spp1, Ssr1, Stard3nl, Stc1, Stfa3, Stmn3, Sulf1, Sulf2, Sult1c2, Tcof1, Thbs2, Tmc5, Tmem132d, Tmem50b,
Tmem97, Tmsb15l, Tnc, Tnfsf4, Trps1, Trpv4, Tsga10ip, Tut7, Twist1, Twsg1, U2af1, Ube3a, Ubxn10, Ucma, Unc5a, Unc5cl, Vill, Wif1, Zfp469, Zfp553, Zfp932

Structure: forearm bone
Identifier: EMAPA:35347
Parent terms: is a forelimb bone; part of forearm; part of forelimb skeleton
Child terms with annotated genes: radius (173); ulna (128)
